Organism: Homo sapiens
Source: miEAA, GO Annotations indirect mature

microRNAs (154):
hsa-miR-3941, hsa-miR-20a-5p, hsa-miR-6838-5p, hsa-miR-8485, hsa-miR-548aj-3p, hsa-miR-103a-3p, hsa-miR-1-3p, hsa-miR-7161-5p, hsa-miR-8057, hsa-miR-5582-3p, hsa-miR-8084, hsa-miR-1275, hsa-miR-4773, hsa-miR-222-3p, hsa-miR-3646, hsa-miR-4723-5p, hsa-miR-5682, hsa-miR-1277-5p, hsa-miR-759, hsa-miR-92a-1-5p, hsa-miR-7852-3p, hsa-miR-3194-3p, hsa-miR-6128, hsa-miR-6751-5p, hsa-miR-15b-5p,
hsa-miR-875-3p, hsa-miR-1283, hsa-miR-4672, hsa-miR-221-3p, hsa-miR-497-5p, hsa-miR-548aq-3p, hsa-miR-548as-3p, hsa-miR-649, hsa-miR-3616-5p, hsa-miR-548x-3p, hsa-miR-491-5p, hsa-miR-16-5p, hsa-let-7b-5p, hsa-miR-548j-3p, hsa-miR-3689d, hsa-miR-4330, hsa-miR-4668-3p, hsa-miR-5689, hsa-miR-613, hsa-miR-8089, hsa-miR-23b-3p, hsa-miR-4511, hsa-miR-215-5p, hsa-miR-513a-5p, hsa-miR-5698,
hsa-miR-607, hsa-miR-454-5p, hsa-miR-92a-2-5p, hsa-miR-490-3p, hsa-miR-376a-2-5p, hsa-miR-603, hsa-miR-3935, hsa-miR-6134, hsa-miR-195-5p, hsa-miR-1252-3p, hsa-miR-3668, hsa-miR-1296-5p, hsa-miR-484, hsa-miR-3912-3p, hsa-miR-4421, hsa-miR-519e-3p, hsa-miR-1909-5p, hsa-miR-4690-3p, hsa-miR-548c-3p, hsa-miR-26b-5p, hsa-miR-548ae-3p, hsa-miR-29b-3p, hsa-miR-548b-3p, hsa-miR-4483, hsa-miR-320a-3p,
hsa-miR-2681-5p, hsa-let-7c-5p, hsa-miR-3161, hsa-miR-889-3p, hsa-miR-192-5p, hsa-miR-375-3p, hsa-miR-6883-3p, hsa-miR-877-3p, hsa-miR-33b-3p, hsa-miR-378a-3p, hsa-miR-2467-3p, hsa-miR-573, hsa-miR-922, hsa-miR-4665-5p, hsa-miR-548v, hsa-miR-625-5p, hsa-miR-140-3p, hsa-miR-6855-5p, hsa-miR-4729, hsa-miR-92a-3p, hsa-miR-187-5p, hsa-miR-30c-2-3p, hsa-miR-548ah-3p, hsa-miR-605-5p, hsa-miR-7111-5p,
hsa-miR-577, hsa-miR-4525, hsa-miR-6822-3p, hsa-miR-374b-3p, hsa-miR-515-3p, hsa-miR-7109-5p, hsa-miR-6857-5p, hsa-miR-1299, hsa-miR-1322, hsa-miR-6890-5p, hsa-miR-4698, hsa-miR-466, hsa-miR-760, hsa-miR-3170, hsa-miR-7161-3p, hsa-miR-6804-5p, hsa-miR-585-5p, hsa-miR-5010-5p, hsa-miR-5699-3p, hsa-miR-27b-3p, hsa-miR-424-5p, hsa-miR-5685, hsa-miR-5089-3p, hsa-miR-206, hsa-miR-3613-3p,
hsa-miR-1293, hsa-miR-4643, hsa-miR-548am-3p, hsa-miR-4323, hsa-miR-6803-5p, hsa-miR-15a-5p, hsa-miR-3189-5p, hsa-miR-6868-3p, hsa-miR-3156-3p, hsa-miR-193b-5p, hsa-miR-6831-3p, hsa-miR-4301, hsa-miR-6792-5p, hsa-miR-27a-3p, hsa-miR-548u, hsa-miR-329-3p, hsa-miR-362-3p, hsa-miR-8063, hsa-miR-7847-3p, hsa-miR-5003-3p, hsa-miR-627-3p, hsa-miR-4789-3p, hsa-miR-6851-5p, hsa-miR-5585-3p, hsa-miR-4795-5p,
hsa-miR-4450, hsa-miR-3662, hsa-miR-6870-5p, hsa-miR-205-5p

microRNA set: mRNA cleavage factor complex (GO:0005849)
